Allergy
Homo sapiens, miEAA, HMDD precursor

microRNAs (10):
- hsa-mir-126
- hsa-mir-146a
- hsa-mir-155
- hsa-mir-17
- hsa-mir-181a-2
- hsa-mir-21
- hsa-mir-210
- hsa-mir-22
- hsa-mir-27b
- hsa-mir-31
